# Pyridoxine-dependent-developmental and epileptic encephalopathy

Organism: Homo sapiens
Source: Orphanet rare diseases and associated genes

A rare neurometabolic disease characterized by recurrent intractable seizures in the prenatal, neonatal and postnatal period that are resistant to anti-epileptic drugs (AEDs) but that are responsive to pharmacological dosages of pyridoxine (vitamin B6).

Associated genes (2):
- ALDH7A1 (aldehyde dehydrogenase 7 family member A1): disease-causing germline mutation(s), PMID:20301659
- PLPBP (pyridoxal phosphate binding protein): disease-causing germline mutation(s), PMID:27912044

Identifier: ORPHA:3006
Parent terms: is a Disorder of pyridoxine metabolism; is a Neurometabolic disease; is a Neonatal/infantile-onset epilepsy syndrome; is a Metabolic neurotransmission anomaly with epilepsy; is a Rare syndromic intellectual disability without multiple congenital anomalies/dysmorphic syndrome
